Organism: Xenopus laevis
Source: Alliance of Genome Resources disease annotations
Evidence codes: IEA electronic annotation

Associated genes (24):
- asxl1.L (ASXL transcriptional regulator 1 L homeolog): implicated via orthology, IEA based on ASXL1 (Hsa)
- asxl1.S (ASXL transcriptional regulator 1 S homeolog): implicated via orthology, IEA based on ASXL1 (Hsa)
- calr.L (calreticulin homeolog L): implicated via orthology, IEA based on CALR (Hsa)
- calr.S (calreticulin homeolog S): implicated via orthology, IEA based on CALR (Hsa)
- ercc1.L (excision repair cross-complementation group 1 L homeolog): marker via orthology, IEA based on ERCC1 (Hsa)
- ercc2.L (excision repair cross-complementation group 2 L homeolog): implicated via orthology, IEA based on ERCC2 (Hsa)
- ezh2.L (enhancer of zeste 2 polycomb repressive complex 2 subunit L homeolog): implicated via orthology, IEA based on EZH2 (Hsa)
- ezh2.S (enhancer of zeste 2 polycomb repressive complex 2 subunit S homeolog): implicated via orthology, IEA based on EZH2 (Hsa)
- flt3.L (fms related tyrosine kinase 3 L homeolog): marker via orthology, IEA based on FLT3 (Hsa)
- flt3.S (fms related tyrosine kinase 3 S homeolog): marker via orthology, IEA based on FLT3 (Hsa)
- gata1.L (GATA binding protein 1 L homeolog): marker via orthology, IEA based on GATA1 (Hsa)
- gata1.S (GATA binding protein 1 S homeolog): marker via orthology, IEA based on GATA1 (Hsa)
- jak2.L (Janus kinase 2 (a protein tyrosine kinase) L homeolog): implicated via orthology, IEA based on JAK2 (Hsa)
- jak2.S (Janus kinase 2 (a protein tyrosine kinase) S homeolog): implicated via orthology, IEA based on JAK2 (Hsa)
- kmt2a.L (lysine methyltransferase 2A L homeolog): implicated via orthology, IEA based on KMT2A (Hsa)
- kmt2a.S (lysine methyltransferase 2A S homeolog): implicated via orthology, IEA based on KMT2A (Hsa)
- setbp1.L (SET binding protein 1 L homeolog): implicated via orthology, IEA based on SETBP1 (Hsa)
- setbp1.S (SET binding protein 1 S homeolog): implicated via orthology, IEA based on SETBP1 (Hsa)
- sh2b3.L (SH2B adaptor protein 3 L homeolog): implicated via orthology, IEA based on SH2B3 (Hsa)
- sh2b3.S (SH2B adaptor protein 3 S homeolog): implicated via orthology, IEA based on SH2B3 (Hsa)
- tgfb1.L (transforming growth factor beta 1 L homeolog): marker via orthology, IEA based on TGFB1 (Hsa)
- tgfb1.S (transforming growth factor beta 1 S homeolog): marker via orthology, IEA based on TGFB1 (Hsa)
- tp53.L (tumor protein p53 L homeolog): marker via orthology, IEA based on TP53 (Hsa)
- tp53.S (tumor protein p53 S homeolog): marker via orthology, IEA based on TP53 (Hsa)

Disease: myelofibrosis
A myeloid neoplasm that is located in the bone marrow which results in bone marrow being replaced by fibrous (scar) tissue.
Identifier: DOID:4971
Synonyms: Agnogenic Myeloid Metaplasia; agnogenic myeloid metaplasias; aleukemic myelosis; bone marrow fibroses; Bone Marrow Fibrosis; Chronic Idiopathic Myelofibrosis
Parent terms: is a myeloid neoplasm
